Organism: Homo sapiens
Source: ChEA3, ARCHS4 co-expression library
Content: the 300 genes whose expression follows the factor's most closely across public RNA-seq samples

Co-expressed genes (300):
IL17RD DLK1 RPS15AP38 SOX1 FOXG1 TMSB15A RPL13 ZIC4 LHX2 PRDM16 ZIC1 CCDC74A FEZF2 FEZF1 MACROH2A2 RPL36AP39 BOC GLB1L2 IFT81 CDH2 RPL17P25 MAGED4 FZD3 ZNF618 MAGED4B
POU3F3 RCN2 EFS PCDHB2 DPYSL4 OR1B1 RPL36AP43 EMX2 HNRNPA1P40 FZD8 GLI3 SDK2 SIX6 OR6C74 OR13D3P GDF11 RSPO1 OR9I1 PPP1R10P1 PLEKHG4B FAM181B SOX2 TUBA1A CTXN1 HNRNPA1P54
NPBWR1 PAX7 HES4 DIO3 DPYSL5 LEMD1 ISLR2 SMOC1 SANBR WNT7B PIGQP1 ZNF788P MAGED1 USP17L23 RNFT2 DDAH2 MAP6 NELL2 RPS15AP11 UGT3A2 JAM3 TTC3 SCUBE1 CENPV RACK1
OR2T7 EFNB1 SP8 NIPSNAP1 SOX11 STAG2 GSTA4 H3P6 SPRY1 ST6GALNAC5 RPL27AP8 CSRP2 HDAC2 H2AZ2 GPC2 FAM163A FAM227A MAB21L3 DYNLT2B MEX3A RPL31P61 SALL2 NR2E1 MMAB DALRD3
HES5 ZFHX4 KRT8P50 ZNF548 DISP2 RPS16P9 PPDPF RPLP0P2 CPT1C TUBAP2 BTBD17 CLDN25 RPL6P21 NDN QTRT1 ZNF48 FEM1AP3 RPL13P6 PPARA PNPT1 GAPDHS GSX2 ZCRB1 TUBB2B RPL36AP55
SVBP SOX12 NUDT11 STK33 YWHAE HSD11B1L RGMA ABI2 DLX2 CCDC90B GUSBP2 RPL38P3 TTYH1 ZC3H8 CRB2 MAGEB6B RPSAP47 SOX3 TSPAN11 RPL34P26 MTND2P3 TRIM36 ZNF521 ZSCAN18 PPIAL4G
METTL2A CCDC112 ISYNA1 IGF2BP2 ST8SIA2 TBC1D3I RNF122 DCAKD ACR NINL CCNJ GPR173 ENAH RPS3AP42 FXYD6 YWHAQ HMGN2 EPHB3 ANKRD13B CA14 H2AC11 P3H4 PLEKHD1 SLC2A4 DMRTA1
ZNF26 SRSF12 PHF21B CKB FEZ1 HTATSF1P1 ANXA11 OVOL2 GJD2 ZIC5 ANKRD26 LENG9 RPS27P25 CCDC8 SPINK9 ADRA1D ZNF219 PGM5P2 CCDC34 RPL17P37 FBXO44 RPL13P GPM6A NPIPA3 RPL34P34
BNIP3P1 ELFN1 MIR1915HG AGPAT4 SRGAP3 RPS10P16 CBX5 GRP SHTN1 UBE2E3 CHD7 STK3 RPAIN SFTPA3P ISY1-RAB43 MDK MPPED2 GOLGA6L4 PRR36 WDR1 BEGAIN IFT22 SKIDA1 RPS20P24 PFN2
SNRPFP1 AGGF1P8 CEP89 ANO8 HS6ST2 RPS27P15 NREP TMSB15B SHOX WSB1 SLC9A4 ARK2C RPS27P14 ZIC3 CHRNA7 MDFI ATAT1 HSDL1 UBE2Q2P2 NPIPB4 TSPAN18 CCNB1IP1 REXO1L2P RAD54L2 ZNF738
MAP1B HIP1 NUCB1 ZFHX2 REXO1L1P ZNF891 NUAK2 FAM120A CCNB3P1 CNN3 ZNF532 MORN4 CCDC30 ATP5MKP1 OTX2 DTX3 TLE4 EPHA4 XKR4 TRO RPS24P17 TLN1 RPS2P35 GLI2 GNG4
TGOLN2 NAT14 ZBTB8B RPSAP73 H3-3A REC8 TRMT9B CBX1P2 CNIH2 DENND1A COA8 RPL21P106 HMGB1P5 RPS15AP40 LRRC49 IGF2BP1 PSMC1P5 PCDHB1 OAZ2 RPL31P56 H3P36 PCDHA9 USP11 CDO1 MLLT11

Transcription factor: VAX1 (ventral anterior homeobox 1)
